15073102-Table1c
Homo sapiens, Harmonizome dataset GeneSigDB Published Gene Signatures

Study: PMID:15073102
Link: http://genesigdb.org/genesigdb/signaturedetail.jsp?signatureId=15073102-Table1c
Set type: PubMedID
Association: gene-PubMedID associations by PubMedID of publication reporting gene signature
Measurement: association by data aggregation

Genes (11):
- GSTM3 (glutathione S-transferase mu 3)
- TGFB3 (transforming growth factor beta 3)
- MS4A7 (membrane spanning 4-domains A7)
- FGF18 (fibroblast growth factor 18)
- AP2B1 (adaptor related protein complex 2 subunit beta 1)
- MELK (maternal embryonic leucine zipper kinase)
- SCUBE2 (signal peptide, CUB domain and EGF like domain containing 2)
- CDC42BPA (CDC42 binding protein kinase alpha)
- EXT1 (exostosin glycosyltransferase 1)
- DIAPH3 (diaphanous related formin 3)
- CCNE2 (cyclin E2)
